Gene set: small molecule catabolic process
Species: Homo sapiens
Database: Harmonizome dataset GO Biological Process Annotations 2015
Description: The chemical reactions and pathways resulting in the breakdown of small molecules, any low molecular weight, monomeric, non-encoded molecule. (Gene Ontology, GO_0044282)
Link: http://amigo.geneontology.org/amigo/term/GO:0044282
Set type: biological process

Genes (251):
AADAT AASS ABAT ABCD1 ABCD2 ABCD3 ABHD10 ACAA1 ACAD11 ACAD8 ACADL ACADM ACADS ACADSB ACADVL ACAT1 ACMSD ACOD1 ACOT4 ACOT7 ACOT8 ACOX1 ACOX2 ACOX3 ACOXL
ACSF3 ADH4 ADH5 ADH7 ADIPOQ AFMID AGXT AGXT2 AHCY AKR1A1 AKR1B10 AKR1C3 AKR1D1 ALDH1B1 ALDH1L1 ALDH1L2 ALDH2 ALDH3B1 ALDH3B2 ALDH4A1 ALDH5A1 ALDH6A1 ALDH7A1 AMACR AMDHD1
AMDHD2 AMT APOE ARG1 ASL ASPA ASRGL1 AUH BCAT1 BCAT2 BCKDHA BCKDHB BCKDK BDH1 BDH2 CAD CBR3 CDO1 CPS1 CPT1A CPT1B CPT1C CPT2 CRAT CROT
CSAD CTH CYP1A1 CYP24A1 CYP26A1 CYP26B1 CYP26C1 CYP27B1 CYP39A1 CYP46A1 CYP4A11 CYP4F11 CYP4F12 CYP4F2 CYP4F3 CYP7A1 DAO DBT DDAH1 DDAH2 DDO DECR1 DLD DLST DTD1
DTD2 ECH1 ECHS1 ECI1 EHHADH ENOSF1 ENPP2 ENPP7 ESD ETFDH ETHE1 FAAH FAH FGF23 FTCD GAD1 GAD2 GCAT GCDH GCSH GK GK2 GK5 GLDC GLS
GLUD1 GLUD2 GLUL GOT1 GOT2 GPD2 GPT GPT2 GSTZ1 HAAO HACL1 HADH HADHA HADHB HAL HAO1 HDC HGD HIBADH HIBCH HMGCL HOGA1 HPD HSD17B10 HSD17B4
IDNK IDO1 IDO2 IDUA IMPA1 IMPA2 INPP5E INPP5K IVD KMO KYAT1 KYAT3 KYNU LEP LIPC LIPE LPIN1 LPIN2 LPIN3 MCCC1 MCCC2 MCEE MIOX MMAA MMUT
MT3 MTMR2 MTMR7 MTRR NAGK NOS1 NOS2 NOS3 NPL NUDT1 NUDT15 NUDT16 NUDT18 NUDT3 NUDT5 NUDT9 OGDH OTC OXCT1 OXCT2 PAH PARK7 PCBD1 PCCA PCCB
PCYOX1 PCYOX1L PEX13 PEX2 PEX7 PHYH PIPOX PLA2G15 PNPLA8 PON1 PON3 PPARD PPAT PRODH PRODH2 PTEN PTPMT1 QDPR QPRT RENBP SCARB1 SCARF1 SCP2 SDS SDSL
SESN2 SHMT1 SLC25A10 SLC25A17 SLC25A21 SLC27A2 SLC27A4 SMPD1 SMPD3 SMPD4 SMPDL3A SMPDL3B SNX17 SORD SQOR SRD5A3 SULT2A1 SUOX SYNJ1 TAT TDO2 THNSL2 TRERF1 TST URAD
UROC1
